Joubert syndrome 39
Rattus norvegicus, Rat Genome Database disease ontology annotations

A Joubert syndrome that has material basis in homozygous or compound heterozygous mutation in the TMEM218 gene on chromosome 11q24.2.

Identifier: DOID:0061342
Synonyms: JBTS39
Parent terms: is a autosomal recessive disease; is a Joubert syndrome
Evidence codes: ISO sequence orthology

Genes annotated directly (1):
- Tmem218 (transmembrane protein 218): ISO from OMIM; ISO from ClinVar PMID:25741868
